cognition
Homo sapiens, Harmonizome dataset GO Biological Process Annotations 2023

Intellectual or mental process whereby an organism becomes aware of or obtains knowledge. (Experimental Factor Ontology, EFO_0003925)

Link: http://amigo.geneontology.org/amigo/term/GO_0050890
Set type: biological process
Association: gene-biological process associations from curated gene annotations
Measurement: association by literature curation

Genes (48):
TMPRSS11E LINS1 SHROOM4 TTC8 DOP1B METTL23 CTNS APP CHRNB2 SOBP CYFIP1 MGAT3 TNF GPR155 BBS4 CHRNA7 GTF2A1L HLA-DRA CBR3 PTCHD1 SLC8A2 CHRNA4 STRA6 CHMP2B NSUN5
MAGT1 JAKMIP1 NF1 C12orf57 HRH3 RP9 SLC1A4 FAM107A SETD5 HOXA1 LHCGR GRM5 CUX2 LCE1D TUSC3 CHD7 OR52B4 ST3GAL4 DGS2 NIPBL MFSD2A C5AR1 INS
